Organism: Danio rerio
Source: Alliance of Genome Resources curated wild-type expression
Aspect: zebrafish anatomy

Genes expressed here (37):
- dmrt1 (doublesex and mab-3 related transcription factor 1): (Adult, RNA in situ) PMID:27940159
- piwil1 (piwi-like RNA-mediated gene silencing 1): (Adult, immunohistochemistry) PMID:23599692; (Adult, immunohistochemistry) PMID:19339708; 2 more
- gper1 (G protein-coupled estrogen receptor 1): (Adult, RNA in situ) PMID:19228597; (Adult, RT-PCR) PMID:19228597
- insl3 (insulin like 3): (Adult, immunohistochemistry) PMID:38791457
- syce2 (synaptonemal complex central element protein 2): (Adult, RT-PCR) PMID:19228597
- hsf5 (heat shock transcription factor 5): (Adult, immunohistochemistry) PMID:30566854
- vip (vasoactive intestinal peptide): (Adult, RNA in situ) PMID:38984720; (Adult, immunohistochemistry) PMID:38984720
- ddx4 (DEAD-box helicase 4): (Juvenile:Days 45-89, immunohistochemistry) PMID:29849943; (Adult, immunohistochemistry) PMID:19339708; 4 more
- ngfb (nerve growth factor b (beta polypeptide)): (Adult, RNA in situ) PMID:35622754
- pgr (progesterone receptor): (Adult, immunohistochemistry) PMID:19741205
- smc1b (structural maintenance of chromosomes 1B): (Adult, RNA in situ) PMID:34434933
- rspo1 (R-spondin 1): (Adult, RNA in situ) PMID:20349143; (Juvenile:Days 45-89, RNA in situ) PMID:20349143
- dazl (deleted in azoospermia like): (Adult, RNA in situ) PMID:23360837
- brca2 (BRCA2 DNA repair associated): (Adult, RNA in situ) PMID:20974951
- eed (embryonic ectoderm development): (Adult, RNA in situ) PMID:29985950
- cyp2p6 (cytochrome P450, family 2, subfamily P, polypeptide 6): (Adult, RNA in situ) PMID:17157820
- pou5f3 (POU domain, class 5, transcription factor 3): (Adult, RNA in situ) PMID:35222539
- dmrt3a (doublesex and mab-3 related transcription factor 3a): (Adult, RNA in situ) PMID:18282142
- zbtb16a (zinc finger and BTB domain containing 16a): (Adult, RNA in situ) PMID:21594953; (Adult, immunohistochemistry) PMID:21402175
- bmi1a (BMI1 proto-oncogene, polycomb ring finger a): (Adult, RNA in situ) PMID:29985950
- nanog (nanog homeobox): (Adult, RNA in situ) PMID:27125179; (Adult, RNA in situ) PMID:35222539; 1 more
- ntrk1 (neurotrophic tyrosine kinase, receptor, type 1): (Adult, RNA in situ) PMID:35622754
- sumo3b (small ubiquitin like modifier 3b): (Adult, RNA in situ) PMID:35360857
- suz12a (SUZ12 polycomb repressive complex 2 subunit a): (Adult, RNA in situ) PMID:29985950
- nanos2 (nanos homolog 2): (Adult, RNA in situ) PMID:30300574
- igf3 (insulin-like growth factor 3): (Adult, immunohistochemistry) PMID:28645700
- gnaq (G protein subunit alpha q): (Adult, immunohistochemistry) PMID:36437928
- tp73 (tumor protein p73): (Adult, RNA in situ) PMID:12859970
- ezh2 (enhancer of zeste 2 polycomb repressive complex 2 subunit): (Adult, RNA in situ) PMID:29985950
- paqr8 (progestin and adipoQ receptor family member VIII): (Juvenile:Days 45-89, immunohistochemistry) PMID:18957293
- adad1 (adenosine deaminase domain containing 1 (testis-specific)): (Adult, immunohistochemistry) PMID:37552671; (Adult, RNA in situ) PMID:37552671
- rbm46 (RNA binding motif protein 46): (Juvenile:Days 30-44, RNA in situ) PMID:33524105
- phc2a (polyhomeotic homolog 2a (Drosophila)): (Adult, RNA in situ) PMID:29985950
- dmrta2 (DMRT like family A2): (Adult, RNA in situ) PMID:15474464
- gdf3 (growth differentiation factor 3): (Adult, RNA in situ) PMID:35222539
- pcna (proliferating cell nuclear antigen): (Adult, RNA in situ) PMID:19339708
- ccnb3 (cyclin B3): (Adult, immunohistochemistry) PMID:21402175

Structure: spermatogonium
An euploid male germ cell of an early stage of spermatogenesis.
Identifier: ZFA:0009007
Synonyms: spermatogonia
Parent terms: is a anatomical entity; is a germ line cell; part of spermatogenic cyst
